# positive regulation of penile erection

Organism: Mus musculus
Source: miEAA, miRPathDB GO Biological process mature

microRNAs (2):
- mmu-miR-503-5p
- mmu-miR-664-3p
